# GLI4 (GLI family zinc finger 4)

Organism: Homo sapiens
Source: ChEA3 tissue library, upper GI
Content: genes co-expressed with the factor in samples of this tissue

Co-expressed genes (300):
CCNB3, RP4-800M22.1, TOMM22P5, RP11-91I11.1, SMARCE1P2, RP11-385D13.1, TUBB4AP1, LRTM3, OSCAR, RAB4B-EGLN2, MTND4P15, PGPEP1L, AC118758.1, SEPTIN12, UBALD1, GS1-111G14.1, SUPT20HL1, CCDC71L, ACTG1P21, SIRT7, CTB-134H23.2, OSR2, AC016577.1, SRSF10P1, RP1-130H16.18,
AP000687.1, RP11-423E7.1, RP11-662B19.1, MEIOB, AFG2B, NHLRC1, HMGB1P4, AC037459.4, RPL36AP48, URB1, FOLR3, RPUSD1, PTER, DHX37, ANO8, RP11-77O7.1, HNRNPA1P47, OR7E126P, TRMT1, RTN4RL1, LY75, CLEC12B, TAP2, FOXG1, AC010132.11,
RHOD, SLC49A3, AC011933.2, KISS1, TAF6L, RPL7P15, RP11-395P16.1, RP11-290D2.5, DNAJC19P6, RP11-420K10.1, HMMR, H2AC9P, HMGN2P4, EFEMP1, RP11-448N11.2, MRTFA, RP1-121G13.3, CTD-2036J7.1, CTD-2651C21.3, ZNF384, KIF14, RPS29P6, TYRP1, RP11-950K24.2, PCDHB4,
IMMT, RP11-701I24.1, RPL17P26, CTB-50E14.5, ENTR1, RAB35, SERPINH1P1, PPP1R1C, ORM2, CYP1B1, EYA2, TRPC1, RPL4P3, DGAT1, USP20, RP11-159J3.1, FOXB2, ANAPC2, CLUH, CARF, MTSS2, EXOC7, RP5-1187M17.10, P3H2, RP5-1068B5.1,
HTR7, JMJD6, HR, PSKH1, TOR4A, ATN1, IRX4, PDZD2, KIFC2, SAP130, RP11-168J18.6, LMNA, DNHD1, AXIN2, FOXO6, RP11-5A19.5, LRFN4, SLC34A3, RP11-292B8.2, SACK1D, RP11-615I16.1, RP11-546B8.5, MICALL2, RPL19P21, H2AC18,
OXSR1, GP1BA, NECTIN1, ACTL10, SPRTN, PAK6, VEGFC, AJM1, AP3D1, CTB-50L17.10, RPL12P14, KLK4, ZNF837, RP11-274B21.3, RP11-133K1.1, CCNA2, GALNT14, ALDOA, GK5, A4GALT, TMEM123, CDC20, CDK15, SACK1H, ATXN2L,
KLRG2, DAZAP1, EVPLL, DUTP6, ATF1, LAMA5, ENTPD6, PAGR1, SLC17A4, FOXN1, SCRIB, GPR3, PRR12, CCDC71, CAPN15, PKN3, TEKTIP1, RPL17P51, GBF1, POM121, TMED6, ZBTB33, MID1, RNF216P1, RP11-382H24.2,
NDUFAF4P1, BMP2, PPAN-P2RY11, SPATA31G1, CUZD1, DCAF15, RPL21P129, NACC1, RP11-367O10.1, PCDHGA8, TOMM20P4, ATP5MF-PTCD1, TEDC1, NTM, ASS1P2, MROH6, ATL2, PLEC, CDC42BPG, RPL7P13, UGT1A3, SENP1, QRFP, RNPEPL1, EPHB3,
MINK1, HCFC1, FKBP8, RAG1, EIF3C, EIF4G1, RP11-287J9.1, MYBPHL, RPN2, PIP5K1A, PTK6, MFN2, NLRX1, GIPC1, STK40, ELMO3, CTBP1, NUP188, FAM199X, RP11-1166P10.1, NGEF, RRS1, XRCC4, NDOR1, CAPN1,
ITGB4, ARRDC1, BNC1, TSSK6, SEPTIN9, RP5-1021I20.4, ABHD16B, CEP170B, UNC13D, ARHGEF5, FBXW5, RP11-570J4.1, SLC25A15P3, RP11-514P8.6, HTR2C, RP11-958N24.1, MTND4P6, ELOCP32, U2AF2, PLXNB1, ALG1L7P, DHX57, ITPKC, PCNX3, HDGF,
RP11-486B10.4, FOXA1, USP17L2, MAP2K4P1, IDE, SLC1A3, ZNF768, SPR, CFL2, NUTM2G, SLC2A4RG, TRAFD1, INTS1, RUSF1, OLA1, MIR1199, BAZ1B, TMEM259, THEM6, IARS2, SUN1, RP13-39P12.2, CANT1, LTBR, ACTN4,
SND1, BRMS1, ZIC4, UTP15, RP11-717K11.2, PLCB3, MLLT10P1, KCTD1, AC005077.14, PPP1R26, NEURL2, SENP3, ESRP2, PLS3, DENND1C, MELK, C17orf100, CORO1C, WNT6, FBXO6, EPHA2, MICAL3, RP11-69M1.4, MCM8, GPC1
